GO term: NAADP-sensitive calcium-release channel activity
Species: Homo sapiens
Database: Gene Ontology annotations
Description: Enables the transmembrane transfer of a calcium ion by a channel that opens when nicotinic acid adenine dinucleotide phosphate (NAADP) has been bound by the channel complex or one of its constituent parts.
Identifier: GO:0072345
Parent terms: is a intracellularly gated calcium channel activity
Aspect: molecular function
Evidence codes: IBA biological aspect of ancestor; IDA direct assay; TAS traceable author statement

Genes annotated directly (5):
- TPCN2 (two pore segment channel 2): enables, IDA PMID:19387438; IDA PMID:19620632; IDA PMID:20880839; IDA PMID:32167471; 1 more
- MCOLN2 (mucolipin TRP cation channel 2): enables, IBA
- MCOLN1 (mucolipin TRP cation channel 1): enables, IBA
- MCOLN3 (mucolipin TRP cation channel 3): enables, IBA
- TPCN1 (two pore segment channel 1): enables, IDA PMID:19620632; TAS

Shown not to apply (2):
- TPCN1 : enables, IDA PMID:24776928
- TPCN2 : enables, IDA PMID:23063126
